Organism: Caenorhabditis elegans
Source: WormBase phenotype annotations

Genes whose perturbation gives this phenotype (3):
- che-3 (Cytoplasmic dynein 2 heavy chain 1): (allele) WBPaper00000552
- osm-3 (Osmotic avoidance abnormal protein 3): (allele) WBPaper00000552
- daf-10 (Intraflagellar transport protein 122 homolog): (allele) WBPaper00000552

Phenotype: octopamine deficient
Animals do not contain or are unable to maintain a perceivable level of octopamine capable of initiating or maintaining dopamine-dependent cell activity.
Identifier: WBPhenotype:0000251
Parent terms: is a octopamine metabolism variant
